# osteochondrodysplasia

Organism: Caenorhabditis elegans
Source: Alliance of Genome Resources disease annotations
Evidence codes: IEA electronic annotation

A bone development disease that results in defective development of cartilage or bone.

Associated genes (26):
- atf-2 (Transcription factor atf-2): implicated via orthology, IEA based on Atf2 (Mmu)
- sma-6 (Serine/threonine-protein kinase receptor sma-6): implicated via orthology, IEA based on BMPR1B (Hsa), Tgfbr1 (Rno)
- bro-1 (Core-binding factor subunit beta homolog bro-1): implicated via orthology, IEA based on CBFB (Hsa)
- sulp-3 (Sulfate permease family protein 3): implicated via orthology, IEA based on SLC26A2 (Hsa)
- ced-9 (Apoptosis regulator ced-9): marker via orthology, IEA based on BCL2 (Hsa)
- pdfr-1 (Calcitonin receptor-like protein 1): implicated via orthology, IEA based on PTH1R (Hsa)
- zmp-5 (Peptidase metallopeptidase domain-containing protein): implicated via orthology, IEA based on MMP13 (Hsa)
- sulp-4 (STAS domain-containing protein): implicated via orthology, IEA based on SLC26A2 (Hsa)
- col-121 (Nematode cuticle collagen N-terminal domain-containing protein): implicated via orthology, IEA based on COL11A2 (Hsa)
- fln-1 (Calponin-homology (CH) domain-containing protein;FiLamiN (actin binding protein) homolog): implicated via orthology, IEA based on FLNA (Hsa), FLNB (Hsa)
- F45G2.8 (Mitochondrial import inner membrane translocase subunit tim-16): implicated via orthology, IEA based on PAM16 (Sce)
- C55A6.1 (E3 ubiquitin-protein ligase): implicated via orthology, IEA based on Rnf146 (Mmu)
- unc-68 (Ryanodine receptor): marker via orthology, IEA based on Ryr1 (Rno)
- unc-52 (Basement membrane proteoglycan;Basement membrane-specific heparan sulfate proteoglycan core protein;Ig-like domain-containing protein): implicated via orthology, IEA based on HSPG2 (Hsa)
- rib-2 (Exostosin-like-3 homolog): implicated via orthology, IEA based on EXTL3 (Hsa)
- sulp-5 (STAS domain-containing protein): implicated via orthology, IEA based on SLC26A2 (Hsa)
- C26B9.6 (RING-type domain-containing protein): implicated via orthology, IEA based on Rnf146 (Mmu)
- K03B8.6 (uncharacterized protein): implicated via orthology, IEA based on MMP9 (Hsa)
- Y105E8A.14 (E3 ubiquitin-protein ligase): implicated via orthology, IEA based on Rnf146 (Mmu)
- F26F2.7 (Protein TAPT1 homolog): implicated via orthology, IEA based on TAPT1 (Hsa)
- C47D12.2 (Dymeclin): implicated via orthology, IEA based on DYM (Hsa)
- sulp-2 (STAS domain-containing protein): implicated via orthology, IEA based on SLC26A2 (Hsa)
- C02B8.6 (putative RING finger protein C02B8.6): implicated via orthology, IEA based on Rnf146 (Mmu)
- zmp-6 (Peptidase metallopeptidase domain-containing protein): implicated via orthology, IEA based on MMP13 (Hsa)
- mua-3 (Transmembrane cell adhesion receptor mua-3): implicated via orthology, IEA based on MATN3 (Hsa)
- daf-1 (Cell surface receptor daf-1): implicated via orthology, IEA based on Tgfbr1 (Rno)

Further genes annotated to more specific terms (178):
acl-7, ads-1, anoh-1, apy-1, B0228.7, bmy-1, bus-5, cebp-1, che-11, che-2, che-3, cki-2, cogc-4, crh-2, crn-4, cwn-1, cyn-5, cyn-6, cyp-13A1, cyp-13A10, cyp-13A11, cyp-13A12, cyp-13A2, cyp-13A3, cyp-13A4,
cyp-13A5, cyp-13A6, cyp-13A7, cyp-13A8, cyp-13B1, cyp-13B2, cyp-25A1, cyp-25A2, cyp-25A3, cyp-25A4, daf-4, ddr-2, dhcr-7, dnsn-1, dyf-2, dylt-2, egl-15, egl-30, egl-4, eif-6, elt-1, erd-2.1, erd-2.2, eri-1, F02E9.7,
F09G8.5, F21D5.7, F56A8.9, fard-1, figo-1, fkb-3, fkb-4, fkb-5, gcy-28, goa-1, gpa-1, gpa-15, gpa-16, gpa-2, gpa-3, gpa-4, gpa-7, gpap-1, gpn-1, gpx-1, gpx-2, gpx-6, gpx-7, grd-1, grd-11,
grd-2, gsa-1, hda-6, hhat-1, hhat-2, hlh-30, hog-1, hsd-1, ift-139, ift-81, ifta-1, irk-3, K10C3.5, kin-2, let-268, let-805, lmbr-1, lonp-1, lpd-7, lrk-1, M04D5.1, mom-5, mpk-1, mrpr-1, nac-1,
nac-3, nas-39, nmat-1, nmat-2, ocr-4, odr-3, odr-8, osm-1, osm-6, osm-9, ost-1, pcyt-1, pde-4, pdi-1, pdi-2, pek-1, popl-1, pps-1, prx-5, psd-1, pst-1, ptp-2, qua-1, rab-10, rab-33,
rab-8, rbm-5, rib-1, rml-4, rnt-1, rpl-10L, rpl-13, rpl-3, sbds-1, sec-15, sec-20, sec-24.1, sedl-1, sem-2, sma-4, smrc-1, smrd-1, sms-1, sms-2, sptf-1, sql-1, sqv-2, sqv-6, sqv-7, sqv-8,
srp-2, srp-6, srp-7, srp-8, suco-1, sul-2, tbce-1, tent-5, tric-1B.1, tric-1B.2, ufbp-1, vab-15, wdr-60, wrt-1, wrt-4, wrt-7, wrt-8, xbx-1, Y105C5A.24, Y18H1A.11, Y38H6C.16, Y56A3A.2, Y56A3A.22, Y73F8A.26, zip-4,
zipt-13, ZK563.7, ZK84.2

Identifier: DOID:2256
Synonyms: cartilage development disorder; chondrodystrophic myotonia; chondrodystrophy; congenital anomaly of cartilage; late onset spondyloepiphyseal dysplasia; late spondyloepiphyseal dysplasia
Parent terms: is a bone development disease; is a cartilage disease
Child terms with annotated genes: asphyxiating thoracic dystrophy (13); acheiropody (1); acrocapitofemoral dysplasia (9); atelosteogenesis (5); Boomerang dysplasia (1); brachyolmia (2); schneckenbecken dysplasia (1); IMAGe syndrome (1); omodysplasia (2); hypoparathyroidism-retardation-dysmorphism syndrome (2); chondrodysplasia Blomstrand type (1); Desbuquois dysplasia (3); fibrochondrogenesis (1); hypertrichotic osteochondrodysplasia Cantu type (1); chondrodysplasia-pseudohermaphroditism syndrome (2); Miura type epiphyseal chondrodysplasia (1); hypomyelinating leukodystrophy 26 (1); metaphyseal dysplasia (9); otospondylomegaepiphyseal dysplasia, autosomal recessive (1); spondyloepimetaphyseal dysplasia (24); hypochondroplasia (1); achondrogenesis (5); acromesomelic dysplasia (3); diaphyseal medullary stenosis with malignant fibrous histiocytoma (1); calvarial doughnut lesions with bone fragility (2); Ehlers-Danlos syndrome spondylodysplastic type 3 (1); microcephaly, short stature, and limb abnormalities (1); microcephaly-micromelia syndrome (1); Schwartz-Jampel syndrome 1 (1); Silverman-Handmaker type dyssegmental dysplasia (1); Wolcott-Rallison syndrome (1); acromicric dysplasia (1); CODAS syndrome (1); Beukes hip dysplasia (1); metaphyseal dysplasia-maxillary hypoplasia-brachydactyly syndrome (1); osteoglophonic dysplasia (1); parastremmatic dwarfism (2); Greenberg dysplasia (1); Saul-Wilson syndrome (1); Eiken syndrome (1); otopalatodigital syndrome spectrum disorder (2); terminal osseous dysplasia (1); Schinzel type phocomelia (1); chondrodysplasia with joint dislocations gPAPP type (1); Ghosal hematodiaphyseal syndrome (17); spondyloepiphyseal dysplasia (7); spondylometaphyseal dysplasia (13); osteogenesis imperfecta (30); Ellis-Van Creveld syndrome (2); multiple epiphyseal dysplasia (7); thanatophoric dysplasia (2); cleidocranial dysplasia (6); acrodysostosis (2); diastrophic dysplasia (4); cartilage-hair hypoplasia (1); chondrodysplasia punctata (9); Caffey disease (1); Weissenbacher-Zweymuller syndrome (7); achondroplasia (8); Camurati-Engelmann disease (1)
